Gene list: PECAPJ15 UPPER AERODIGESTIVE TRACT
Species: Homo sapiens
Database: Enrichr library Cancer Cell Line Encyclopedia
Set type: genes highly expressed in a cancer cell line relative to other lines
Resource: https://portals.broadinstitute.org/ccle/home

Genes (55):
- CATSPER2 (cation channel sperm associated 2)
- CCL5 (C-C motif chemokine ligand 5)
- CLDND2 (claudin domain containing 2)
- CREG2 (cellular repressor of E1A stimulated genes 2)
- CYP26A1 (cytochrome P450 family 26 subfamily A member 1)
- CYSRT1 (cysteine rich tail 1)
- DNAJB8-AS1 (DNAJB8 antisense RNA 1)
- DPH7 (diphthamide biosynthesis 7)
- DUOX1 (dual oxidase 1)
- DUOX2 (dual oxidase 2)
- ETV7 (ETS variant transcription factor 7)
- EXD3 (exonuclease 3'-5' domain containing 3)
- GHRLOS (ghrelin opposite strand/antisense RNA)
- IFNL1 (interferon lambda 1)
- IGHMBP2 (immunoglobulin mu DNA binding protein 2)
- IGHV3-73 (immunoglobulin heavy variable 3-73)
- IPPK (inositol-pentakisphosphate 2-kinase)
- IVL (involucrin)
- KL (klotho)
- KLK8 (kallikrein related peptidase 8)
- KRT13 (keratin 13)
- KRT15 (keratin 15)
- LOC100505877
- LOC100506286
- LOC100507332
- LOC100507575
- LOC644135
- LY6D (lymphocyte antigen 6 family member D)
- LYPD3 (LY6/PLAUR domain containing 3)
- MAN1B1 (mannosidase alpha class 1B member 1)
- MIR205 (microRNA 205)
- MUC4 (mucin 4, cell surface associated)
- NDOR1 (NADPH dependent diflavin oxidoreductase 1)
- OASL (2'-5'-oligoadenylate synthetase like)
- OR2J2 (olfactory receptor family 2 subfamily J member 2)
- OR2W1 (olfactory receptor family 2 subfamily W member 1)
- PILRB (paired immunoglobin like type 2 receptor beta)
- RSAD2 (radical S-adenosyl methionine domain containing 2)
- RYR1 (ryanodine receptor 1)
- SCNN1G (sodium channel epithelial 1 subunit gamma)
- SLC15A3 (solute carrier family 15 member 3)
- SLC52A1 (solute carrier family 52 member 1)
- SNHG7 (small nucleolar RNA host gene 7)
- SPINK6 (serine peptidase inhibitor Kazal type 6)
- SPINK7 (serine peptidase inhibitor Kazal type 7)
- SPRR1A (small proline rich protein 1A)
- SPRR1B (small proline rich protein 1B)
- SPRR3 (small proline rich protein 3)
- SREK1 (splicing regulatory glutamic acid and lysine rich protein 1)
- TGM1 (transglutaminase 1)
- TMEM203 (transmembrane protein 203)
- TPRXL (tetrapeptide repeat homeobox like (pseudogene))
- TRIM31 (tripartite motif containing 31)
- TRIM78P
- TUBBP5 (tubulin beta pseudogene 5)
